Organism: Rattus norvegicus
Source: Alliance of Genome Resources disease annotations
Evidence codes: IEA electronic annotation

Associated genes (1):
- Nr1h4 (nuclear receptor subfamily 1, group H, member 4): implicated via orthology, IEA based on NR1H4 (Hsa)

Disease: progressive familial intrahepatic cholestasis 5
A progressive familial intrahepatic cholestasis characterized by autosomal recessive inheritance of intralobular cholestasis with onset in the neonatal period that has material basis in mutation in the NR1H4 gene on chromosome 12q.
Identifier: DOID:0070225
Synonyms: NR1H4 deficiency; NR1H4-RELATED CONDITION; PFIC5
Parent terms: is a autosomal recessive disease; is a progressive familial intrahepatic cholestasis
